# MP_SHORT_MECKEL_S_CARTILAGE

Organism: Mus musculus
Source: MSigDB 2026.2.Mm, Mammalian Phenotype Ontology

length reduction or truncation of the cartilage bar in the mandibular arch that forms a temporary supporting structure in the embryonic mandible and gives rise to middle ear bones and sphenomandibular and anterior malleolar ligaments

Members (7):
Dlx5, Dph1, Prdm16, Psph, Ror2, Rspo2, Tmem107

Exact source: MP:0013933
